# autophagosome-lysosome fusion

Organism: Aspergillus nidulans FGSC A4
Source: Gene Ontology annotations
Aspect: biological process
Evidence codes: IBA biological aspect of ancestor; IEA electronic annotation

The process in which autophagosomes, double-membraned vesicles containing cytoplasmic material, fuse with a vacuole (yeast) or lysosome (e.g. mammals and insects). In the case of yeast, inner membrane-bounded structures (autophagic bodies) appear in the vacuole. Fusion provides an acidic environment and digestive function to the interior of the autophagosome.

Genes annotated directly (1):
- ANIA_08488 (palmitoyltransferase YKT6): involved in, IBA; IEA

Identifier: GO:0061909
Synonyms: autophagosome-vacuole fusion
Parent terms: is a vesicle fusion; part of macroautophagy
